Transcription factor: Zfp286 (zinc finger protein 286)
Species: Mus musculus
Database: DoRothEA, low-confidence levels D and E
Confidence scale: A (highest, curated) to E (lowest, predicted from motifs or co-expression)

Confidence E, positive mode of regulation (254):
2410004B18Rik, 4933427D14Rik, Abcb10, Abcd4, Abi2, Ago3, AI597479, Ankrd49, Ap3m2, Arl10, Armc10, Armcx2, Atg12, Bbs5, Bivm, Bmi1, Bub3, Cbfb, Ccna2, Ccz1, Cep135, Cep170, Cep89, Cep97, Cers5,
Cgas, Cgrrf1, Chordc1, Chtop, Cibar1, Cnep1r1, Cnot4, Cntnap1, Cntrob, Cpt1c, Crlf3, Csnk1g1, Csnk2a2, Csrnp2, Cwc22, Dcaf17, Dcp2, Ddx55, Dlg4, Dnajc9, Donson, Dtwd1, Dusp11, Dusp12, E2f5,
Ebpl, Eed, Elmo2, Ep400, Ercc5, Etnk1, Exosc3, Fam133b, Fam216a, Fam234b, Fgd1, Fgfr1op2, Fnta, Fsaf1, Fxr1, Gdf11, Glmn, Gls, Golm1, Gopc, Gpbp1, Gpsm1, Gxylt1, Hace1, Haus6,
Hdac1, Hdx, Helb, Herc4, Hikeshi, Hnrnph1, Htra2, Ilkap, Inpp4a, Iqcb1, Ist1, Isy1, Kctd17, Kctd6, Kdm1a, Kif3a, Kin, Klc1, Lin7c, Llgl1, Lrch3, Maml1, Max, Mdm4, Med17,
Med28, Mettl4, Mettl6, Mex3a, Mitd1, Mosmo, Mprip, Mrpl42, Mterf3, Mynn, Naa16, Napb, Nasp, Nckap5l, Ndufaf7, Nkapd1, Nkrf, Nlgn2, Nol8, Nrf1, Nsd3, Nup42, Odf2l, Otud4, P3h1,
Papola, Papolg, Paxbp1, Paxip1, Pbx2, Pcid2, Pcm1, Pcnp, Pcnx4, Pdcd7, Phc1, Phf10, Phf11a, Phf11b, Phf11c, Phf11d, Pip5k1a, Plrg1, Pm20d2, Poc1b, Pofut4, Pogk, Polg2, Ppat, Prdm2,
Primpol, Prkd3, Prr3, Ptpn12, Ptpn2, Purb, Rab2b, Rab34, Rbm22, Rbm4, Rbm48, Rbmx, Rbmx2, Rbmxl1, Rchy1, Rnaseh2c, Rnf8, Rps6kb1, Rps8, Rubcn, S100pbp, Scml2, Sfxn1, Shfl, Sike1,
Slc16a4, Slc25a28, Smad5, Smim13, Smo, Snapc1, Snapc1l, Snrnp48, Snx27, Spats2, Stk38, Sugt1, Supt20, Syngap1, Taf1d, Taf5, Tars3, Tasor, Tbpl1, Tdg, Tdrp, Tex10, Tex30, Tgds, Thap2,
Thoc1, Thumpd2, Tial1, Tmem170, Tmem39b, Tmem67, Tmem81, Tra2a, Trappc2, Trmt13, Tshz2, Tube1, Tubgcp4, Tulp3, Txlna, Ube2w, Ubfd1, Upf3b, Utp6, Vma21, Vps72, Wdr36, Yeats2, Zbtb1, Zbtb26,
Zc3h11a, Zc3h8, Zcchc8, Zcchc9, Zfp1, Zfp146, Zfp24, Zfp260, Zfp263, Zfp346, Zfp354a, Zfp354b, Zfp422, Zfp473, Zfp512, Zfp558, Zfp560, Zfp62, Zfp638, Zfp746, Zfp780b, Zfp790, Zfp82, Zfp90, Zfy1,
Zfy2, Zmym1, Zmym4, Znhit6
